microRNA set: DUSP1
Species: Homo sapiens
Database: miEAA, miRTarBase mature

microRNAs (30):
- hsa-miR-202-3p
- hsa-let-7a-5p
- hsa-let-7d-5p
- hsa-let-7f-5p
- hsa-miR-152-5p
- hsa-let-7i-5p
- hsa-miR-26b-5p
- hsa-miR-4500
- hsa-miR-4458
- hsa-miR-129-5p
- hsa-miR-940
- hsa-miR-659-3p
- hsa-miR-200c-3p
- hsa-miR-4659a-3p
- hsa-miR-218-1-3p
- hsa-miR-22-5p
- hsa-let-7c-5p
- hsa-miR-597-3p
- hsa-miR-182-3p
- hsa-miR-4678
- hsa-let-7g-5p
- hsa-miR-4659b-3p
- hsa-miR-98-5p
- hsa-miR-192-3p
- hsa-let-7e-5p
- hsa-miR-146a-5p
- hsa-let-7b-5p
- hsa-miR-4776-3p
- hsa-miR-5002-5p
- hsa-miR-101-3p
